Gene set: cervical neoplasm; uterine cervical neoplasms
Species: Homo sapiens
Database: Harmonizome dataset GAD Gene-Disease Associations
Description: disease cluster belonging to disease group cancer (Genetic Association Database)
Set type: disease
Association: gene-disease associations curated from genetic association studies
Measurement: genetic association by data aggregation from genome-wide association and other genetic association studies

Genes (27):
- TNF (tumor necrosis factor)
- IL1B (interleukin 1 beta)
- LIG4 (DNA ligase 4)
- CDKN1A (cyclin dependent kinase inhibitor 1A)
- LAMB3 (laminin subunit beta 3)
- RFC1 (replication factor C subunit 1)
- CTLA4 (cytotoxic T-lymphocyte associated protein 4)
- HLA-DRB1 (major histocompatibility complex, class II, DR beta 1)
- LTA (lymphotoxin alpha)
- FASLG (Fas ligand)
- MTHFR (methylenetetrahydrofolate reductase)
- HLA-DQB1 (major histocompatibility complex, class II, DQ beta 1)
- XPC (XPC complex subunit, DNA damage recognition and repair factor)
- TP53 (tumor protein p53)
- GSTT1 (glutathione S-transferase theta 1)
- SLIT3 (slit guidance ligand 3)
- IL4R (interleukin 4 receptor)
- HLA-C (major histocompatibility complex, class I, C)
- PTGS2 (prostaglandin-endoperoxide synthase 2)
- AKNA (AT-hook transcription factor)
- GSTP1 (glutathione S-transferase pi 1)
- IL18 (interleukin 18)
- CDC6 (cell division cycle 6)
- GSTM1 (glutathione S-transferase mu 1)
- IL10 (interleukin 10)
- CCR2 (C-C motif chemokine receptor 2)
- NQO1 (NAD(P)H quinone dehydrogenase 1)
